Set: PMC2774770__F1
Species: Homo sapiens
Database: Harmonizome dataset PFOCR Pathway Figure Associations 2024
Description: IL-4 induces an alternate pathway for BCR signalling (Pathway Figure Optical Character Recognition, )
Study: PMC2774770
Link: https://pfocr.wikipathways.org/figures/PMC2774770__F1.html
Set type: pathway
Association: protein-pathway associations extracted from figures in published literature
Measurement: association by literature curation

Genes (15):
BAD LYN RAF1 CASP9 SYK FOS PDK1 MALT1 GRB2 ATF2 BLNK BTK JUN BCL10 SRC
